# rheumatic myocarditis

Organism: Xenopus laevis
Source: Alliance of Genome Resources disease annotations
Evidence codes: IEA electronic annotation

Associated genes (4):
- gsn.L (gelsolin L homeolog): marker via orthology, IEA based on GSN (Hsa)
- vcam1.L (vascular cell adhesion molecule 1 L homeolog): marker via orthology, IEA based on VCAM1 (Hsa)
- gsn.S (gelsolin S homeolog): marker via orthology, IEA based on GSN (Hsa)
- vcam1.S (vascular cell adhesion molecule 1 S homeolog): marker via orthology, IEA based on VCAM1 (Hsa)

Identifier: DOID:8481
Synonyms: active rheumatic fever with myocarditis; acute rheumatic carditis; acute rheumatic myocarditis; Rheumatic degeneration of myocardium; rheumatic fever with myocarditis; rheumatoid myocarditis
Parent terms: is a rheumatic heart disease; is a bacterial infectious disease; is a myocarditis
